face development (GO:0060324)
Homo sapiens, miEAA, GO Annotations indirect mature

microRNAs (68):
hsa-let-7b-5p, hsa-let-7c-3p, hsa-let-7e-5p, hsa-miR-100-3p, hsa-miR-1246, hsa-miR-1270, hsa-miR-1277-5p, hsa-miR-1322, hsa-miR-154-3p, hsa-miR-154-5p, hsa-miR-155-5p, hsa-miR-16-5p, hsa-miR-183-3p, hsa-miR-186-5p, hsa-miR-190a-3p, hsa-miR-192-5p, hsa-miR-21-5p, hsa-miR-215-5p, hsa-miR-218-5p, hsa-miR-219a-5p, hsa-miR-26a-5p, hsa-miR-26b-5p, hsa-miR-30a-5p, hsa-miR-33a-3p, hsa-miR-3692-5p,
hsa-miR-374a-5p, hsa-miR-3924, hsa-miR-4307, hsa-miR-4427, hsa-miR-4450, hsa-miR-4452, hsa-miR-454-3p, hsa-miR-4635, hsa-miR-4667-5p, hsa-miR-4680-3p, hsa-miR-4683, hsa-miR-4700-5p, hsa-miR-4731-5p, hsa-miR-4762-3p, hsa-miR-4782-3p, hsa-miR-487b-3p, hsa-miR-5011-5p, hsa-miR-516a-3p, hsa-miR-5186, hsa-miR-5187-3p, hsa-miR-5187-5p, hsa-miR-5189-3p, hsa-miR-526b-5p, hsa-miR-544a, hsa-miR-548as-3p,
hsa-miR-548e-5p, hsa-miR-548u, hsa-miR-5589-5p, hsa-miR-570-3p, hsa-miR-578, hsa-miR-6083, hsa-miR-615-3p, hsa-miR-620, hsa-miR-624-3p, hsa-miR-6766-3p, hsa-miR-6857-5p, hsa-miR-7161-5p, hsa-miR-759, hsa-miR-8087, hsa-miR-8089, hsa-miR-877-3p, hsa-miR-92a-3p, hsa-miR-98-5p
